# Macrophage Synovium Human

Organism: Homo sapiens
Source: Enrichr library CellMarker 2024
Set type: marker genes of a cell type
Resource: http://bio-bigdata.hrbmu.edu.cn/CellMarker/

Genes (15):
CD14, CD163, CD200R1, CD68, CD80, CREM, CSF1R, FCGR1A, FCGR2A, HBEGF, IL1B, MRC1, NR4A3, PLAUR, TNF
